# Kinetoplast

Organism: Homo sapiens
Source: Enrichr library Jensen COMPARTMENTS
Set type: proteins located in a subcellular compartment
Resource: http://compartments.jensenlab.org/

Genes (129):
CD207, PSG3, PIF1, CYTH3, DCPS, SSBP3, HPSE, CSHL1, MT-CO3, LGALS13, POLB, TUT1, MT-ATP6, REG4, CAND2, DNASE1, MGAM, TAMALIN, GLI3, TST, CDC5L, TOP2B, TDP1, DHFR, CLPB,
TP53INP1, PCSK7, MT-CO2, NBL1, MT-ND4, RNASEH2A, PITX1, NUP214, KIFAP3, SLC26A3, AGFG1, AURKB, 18S, UBC, H1-0, PIEZO2, POLRMT, HSPA4, TBX3, CA5A, CTRL, CD79A, FDFT1, SAMHD1, VSX2,
ARSA, MT-CYB, PSAT1, RN7SL1, AK2, MT-CO1, SENP3, BTNL2, SMC5, CDS2, TBCCD1, TOP1, SQLE, PLK1, GAPDH, RPL14, GGPS1, CPB2, LONP1, MTPAP, SERPINA7, CETN2, MT-ND3, TRI-AAT9, TRIAP1,
CD200, CYP51A1, FDPS, DHX9, CPAP, DAP3, SLCO2A1, FARSA, MVP, TYMS, TOP2A, BMAL2, RNY1, ATOH7, SETMAR, TSPO, CDK12, CD40LG, MT-ND5, DDX21, TNFRSF10C, PON2, TOP3B, TRIM63, CMBL,
MX2, PEPD, SPATA31A7, TCN2, CETN1, LAP3, UST, PGD, GPT, MOB1A, SPICE1, RPLP2, CDS1, CRK, POLI, ATP5MF, TENT4A, RAB1A, B4GALNT2, LMLN, LIG1, RAB13, CCNB2, MORC1, HM13,
ZRANB3, CYB5R5, RPS14, TATDN1
